Gene set: PMC6636862-NIHMS1534202-supplement-6.xlsx-FG Up-Symbol
Species: Homo sapiens
Database: Enrichr library Rummagene signatures
Study: PMC6636862
Set type: gene sets mined from supplementary tables of open-access papers
Resource: https://rummagene.com/

Labelled up (104):
NAB1, SERPINB6, SAYSD1, RAB3GAP2, TTLL12, IQCE, TLE3, FAT3, ARHGAP39, TCF7L2, POU5F1B, MYO3B, TRPC4, UNCX, USP8, PGBD5, CFAP298, TRIM64C, STOX2, CCDC33, TESC, IGSF11, MAST2, RPH3AL, SLC45A3,
NKD2, GALNT18, NAV2, KCNH1, CAMKMT, VIPR2, CLMP, IQSEC1, SLIT1, GPAT2, RCC2, PAXIP1, SLIT3, BTG2, TRIM49B, TRIM64, TRIM77, TRIM51, PARP11, MATN2, SEC16A, TRIM51G, FZD3, PLXNA4, HSBP1,
TRIM43B, ARFGEF3, RASGEF1B, KIF2A, DRD3, CELSR1, CRX, NOL11, SLC1A4, CNTNAP5, GPR31, TMED8, TRIM64B, MED27, TRIM49D2, CAPN3, BIN1, KCNJ12, CHD7, CBFA2T3, KCNJ18, POU5F1, TTLL10, PCNX2, TRIM49D1,
NCOA2, LHX1, SPRY2, ATP8A2, SPINK2, ADHFE1, MYOF, RNF220, EVC, SMCO1, TRIM43, ARHGAP23, VAT1L, F3, PPP1R17, NOVA1, FOXN3, TRIM49C, INTS3, PIPOX, TRIM49, SALL3, DHCR24, ERC2, ZEB2,
CTSF, COMMD1, RBFOX1, PLXNA2
